Organism: Homo sapiens
Source: Enrichr library CCLE Proteomics 2020
Set type: proteins with high abundance in a cell line or tissue by mass spectrometry
Resource: https://portals.broadinstitute.org/ccle

Genes (224):
AAR2, ACTN2, ACTN3, ADAT1, AKR1C2, ALKBH8, ANKH, ANKRD50, APOBEC3G, ARHGAP19, ARHGEF38, ARMC5, ASB6, B4GALT2, BMERB1, BYSL, C19orf53, C9orf85, CCNE2, CCRL2, CD93, CDC37, CHSY1, COL9A3, CYREN,
DAPL1, DCAF12L1, DENND6A, DEPDC7, DHX36, DHX8, DIMT1, DIS3, DMAC1, DNA2, DNAH1, DNAJC6, DOCK3, DYNC2LI1, DZIP3, EBF3, ECSCR, EIF2A, EIF2B1, EIF3L, ELAC1, ELL, ELOF1, EPHA10, ESPL1,
ETNK2, EVA1B, EYA3, FANCB, FAU, FEM1A, FIRRM, GCSAML, GEMIN4, GGNBP2, GNE, GRAMD1C, HAUS6, HLA-DPA1, HLA-DRB4, IER3IP1, IFT56, IL13RA2, INPP5F, ITGAX, KATNIP, KIAA1614, KIF26A, KLHL14, KLHL21,
KLHL41, KLHL9, LONRF2, LRRC41, LRRN1, MAGEA4, MAGEA6, MAGEC1, MAGI2, MATK, MEOX2, MIPOL1, MNS1, MON1A, MSH3, NKIRAS1, NOS1, NPHP3, NUP188, OTOA, OTUD5, PABPC4, PAGE2B, PAGE5, PAN2,
PAQR4, PCID2, PEMT, PER1, PET100, PHF19, PIK3C3, PIK3R4, PKHD1L1, PLA2G7, PLAA, PLEKHG5, PNO1, POLR3A, POLR3B, POLR3C, POU3F2, PRODH2, PRR5, PRRX2, PSMD6, PSME4, PUM3, PYGB, RABGGTB,
RABL2B, RARS1, RB1, RFWD3, RIMKLB, RIOK2, RPL10A, RPL11, RPL13, RPL13A, RPL14, RPL15, RPL17, RPL18, RPL21, RPL23, RPL23A, RPL24, RPL26, RPL27, RPL28, RPL3, RPL31, RPL32, RPL34,
RPL35, RPL35A, RPL36, RPL36A, RPL37A, RPL38, RPL4, RPL6, RPL7, RPL7A, RPL8, RPS11, RPS14, RPS15, RPS15A, RPS16, RPS17, RPS19, RPS2, RPS23, RPS24, RPS26, RPS27L, RPS6, RPS6KA6,
RPS8, RPS9, RRP12, S100B, SART3, SERPINA3, SFRP4, SLC16A4, SLC35H1, SLITRK5, SMCR8, SSX2, SYT11, TBPL1, TCEANC2, TELO2, TGDS, THADA, TIAM1, TM2D3, TMEM222, TOE1, TPPP3, TRPC4AP, TRPV4,
TSR1, TTI1, TTI2, TUBGCP2, TUBGCP3, UBE3A, UBE3B, UBXN8, UCHL5, USP11, USP19, USP34, VEPH1, WNK4, XPO1, XPO6, YRDC, ZER1, ZNF385A, ZNF561, ZNF689, ZNF692, ZNF710, ZYG11B

Gene set: A375 SKIN TenPx03
